Organism: Bos taurus
Source: Gene Ontology annotations
Aspect: molecular function
Evidence codes: IEA electronic annotation

Genes annotated directly (1):
- CEPT1: enables, IEA

GO term: 1-alkenyl-2-acylglycerol choline phosphotransferase activity
Catalysis of the reaction: 1-alkenyl-2-acylglycerol + CDP-choline = plasmenylcholine + CMP.
Identifier: GO:0047359
Parent terms: is a phosphotransferase activity, for other substituted phosphate groups
